Relations of Homo sapiens ARRDC1 in curated interaction databases, through Pathway Commons

ARRDC1 interacts with ABRAXAS2 (IntAct/BioGRID) [PMID 26186194, 28514442, 33961781]; ADRB2 (BioGRID) [PMID 21982743, 24561123]; ANKRD13A (IntAct/BioGRID) [PMID 26186194, 28514442]; APEX1 (BioGRID) [PMID 28986522]; APP (BioGRID) [PMID 21832049]; ARRB1 (BioGRID) [PMID 23886940]; CUEDC1 (IntAct/BioGRID) [PMID 26186194, 28514442, 33961781]; DAPK1 (IntAct/BioGRID) [PMID 29513927]; EPN1 (IntAct/BioGRID) [PMID 26186194, 28514442, 33961781]; EPN2 (IntAct/BioGRID) [PMID 32296183]; ESR2 (BioGRID) [PMID 29509190]; FAM168A (BioGRID) [PMID 33961781]; GLMN (IntAct/BioGRID) [PMID 26186194, 28514442, 33961781]; HECW2 (IntAct/BioGRID) [PMID 26186194, 28514442, 33961781]; ITCH (IntAct/BioGRID) [PMID 21191027, 23236378, 23886940, 26186194, 28514442, 33961781]; KCTD17 (IntAct/BioGRID) [PMID 26186194, 28514442, 33961781]; KCTD2 (IntAct/BioGRID) [PMID 26186194, 28514442, 33961781]; KCTD5 (BioGRID) [PMID 26186194, 33961781]; KDM1A (IntAct/BioGRID) [PMID 26186194, 28514442]; KLHL12 (IntAct/BioGRID) [PMID 32296183]; MTDH (BioGRID) [PMID 22199357]; MTURN (IntAct/BioGRID) [PMID 32296183]; NCAPG (IntAct/BioGRID) [PMID 26186194, 28514442, 33961781]; NEDD4 (IntAct/BioGRID) [PMID 21191027, 26186194, 28514442, 33961781]; NEDD4L (IntAct/BioGRID) [PMID 26186194, 28514442, 33961781].
ARRDC1 interacts with NOS1 (BioGRID) [PMID 33961781]; NXN (IntAct/BioGRID) [PMID 26186194, 28514442]; OSBPL3 (IntAct/BioGRID) [PMID 26186194, 28514442, 33961781]; OSBPL6 (IntAct/BioGRID) [PMID 26186194, 28514442, 33961781]; PBK (IntAct/BioGRID) [PMID 26186194, 28514442, 33961781]; PDCD6IP (BioGRID) [PMID 21191027]; PRR36 (BioGRID) [PMID 35831314]; RCOR1 (IntAct/BioGRID) [PMID 26186194, 28514442, 33961781]; RCOR3 (IntAct/BioGRID) [PMID 26186194, 28514442, 33961781]; TSG101 (BioGRID) [PMID 21191027, 22315426, 33961781]; UBASH3A (IntAct/BioGRID) [PMID 32296183]; UBE2E1 (IntAct) [PMID 19549727]; UBE2E3 (IntAct) [PMID 19549727]; VPS28 (IntAct/BioGRID) [PMID 26186194, 28514442]; VPS37A (IntAct/BioGRID) [PMID 26186194, 28514442, 33961781]; WDR45B (IntAct/BioGRID) [PMID 26186194, 28514442, 33961781]; WWC1 (IntAct/BioGRID) [PMID 26186194, 28514442, 33961781]; WWP1 (IntAct/BioGRID) [PMID 21191027, 28514442, 32296183, 33961781]; WWP2 (IntAct/BioGRID) [PMID 21191027, 21516116, 22315426, 23236378, 26186194, 28514442 and 3 more]; XPO1 (BioGRID) [PMID 26673895]; YAP1 (IntAct/BioGRID) [PMID 26186194, 28514442, 29416926, 33961781]; ZC3H7B (BioGRID) [PMID 35831314]; ZMYM2 (IntAct/BioGRID) [PMID 26186194, 28514442, 32891193, 33961781].